AT1G77200 (part 1 of 2)
Arabidopsis thaliana, AGRIS AtRegNet

DAP-seq targets, PMID 27203113 (4633):
NAC062, AT4G37483, FH8, OPCL1, AT2G36580, AT4G04680, ESP, AT5G56960, CSLB04, AT5G40316, scpl25, AT3G01572, TOM6, AT3G16850, ANK1, AT3G57890, AT4G15620, AT3G09440, AT5G16550, INP1, XIB, TCP9, AT4G27435, AT3G55840, AT3G60300,
AT1G02180, AT4G07965, AT5G20260, AT5G38720, UBC12, UMAMIT26, AT1G29720, AT3G19470, AT3G27320, MAPKKK16, AT1G33260, CYP78A9, FP3, AT4G36510, BBX18, STOP1, AT3G20640, AT2G15560, COPT3, OPT4, AT3G13310, AT2G05920, AT4G33310, RABH1d, AT1G33170,
CCD7, AT3G20820, AT5G51440, AT3G13480, AT5G59450, SRPK4, AT5G08090, CXIP1, EXPA15, AT1G53163, AT4G08210, AT4G16670, AT5G65220, FEZ, AT4G21366, AT3G15250, MUR4, AT1G13390, AT1G78560, AT5G58090, FAD6, AT2G26692, AT1G16445, AT5G26260, maMYB,
GLY3, AT4G23740, CYP71B21, AT5G57010, GNL2, AT1G72070, RPK1, AT1G14590, COR413-PM1, TUB4, AT1G64870, AT1G20967, AT5G45220, AT3G06070, AT3G50620, AT3G19370, AT2G03100, AT5G58530, AT5G66607, AT5G49280, AT3G44840, AT4G20230, AT2G09800, AT5G06700, AT5G41270,
AT4G19430, AT3G53668, CESA1, AT5G14090, AT4G26540, AT3G22160, VSR4, APG8A, AT5G11090, ABCI21, BGLU9, AT3G51500, BGAL10, MLP28, SHY2, CIP7, NBR1, AT2G25200, AT5G14940, ARC6, AT5G52420, AT2G37530, AT5G01670, LAS1, AT4G40045,
AT4G39050, AHP5, CAT3, ATG8H, AT5G03810, KNAT4, AT5G67550, AT1G64490, AT4G22580, COL9, AT4G22265, AT4G14620, AT3G44798, FAR5, AT5G60580, AT1G48100, AT5G39410, AT2G36570, RHA1A, AT2G30300, OBP4, AT2G25650, TOR, RCAR1, AT5G23920,
GA2OX6, PRN, RHS12, PFI, AT5G61412, AT1G80960, AT5G41810, NIT2, AT3G20260, AT1G80130, AT2G22340, ESL1, AT1G19410, AT2G36695, AT5G45650, RP2, NUDT21, AT1G68470, AT3G55700, BZO1, AT5G40800, LOH1, WEB1, AT1G49150, AT5G18990,
AT5G19810, AT1G29980, FBS3, VPS35C, LCR69, AT3G12981, AT1G78230, AT3G30834, AT4G37690, CYCD4;2, PIP2E, AT4G20880, AT1G22480, TAP38, AT2G25220, OSB3, AT2G24420, AT5G11940, AT5G21110, AT1G32740, SGR9, AT4G13070, EXL7, AT3G05685, AT5G34930,
AT3G53990, NUDX19, AT3G15240, AT3G09190, AT5G48140, ERD7, SQP1, FRS5, AT1G80060, MBD13, AT5G24340, AT5G24040, AT2G46050, SPPL2, AT1G68680, AT4G18520, AT1G20740, MTHFR1, AT1G47830, AT4G33870, AT1G08210, AT2G44400, MPK12, AT5G39020, AIF1,
AT5G41940, DUF2, XTH24, HOG1, ZFN3, AT4G22620, BRIZ1, AT2G19806, AT1G43667, AT1G45760, AT1G62050, AT3G47980, AT5G28300, AT5G03030, CSN5B, AT1G30455, PHR2, AT1G24210, AFH1, ABCG39, AT5G17040, AT1G58235, AT4G04601, AT3G45443, SPL9,
PIN4, AT2G15060, AT3G55430, AT3G22070, AT3G01060, UPL5, GA20OX3, AT4G39170, AT1G69450, AT3G55960, NAC073, AT2G21920, KAT5, PUB23, AT5G02460, AT5G40620, FU, ATB' GAMMA, AT4G34910, AT1G65130, AT3G01810, AT3G60800, AT4G27560, AT1G14090, AT1G11700,
AT1G06650, GAUT11, ROXY1, AT5G17600, AT1G61620, QWRF8, CYP71B10, CML41, ATL9, AT5G56850, PSB27, IQD23, LBD20, AGL71, AT4G12790, AT4G33945, MYB15, AT2G27660, AT1G49200, AT4G12680, AT5G07870, AT5G45280, AT3G61826, AT5G11840, AT1G54450,
AT5G50012, AT5G09540, MSS1, PHT1;7, AT3G58180, AT1G21326, AT3G06130, D27, AT1G70270, GRF2, AT3G05470, ATBETAFRUCT4, CYP707A2, AT3G15680, AT1G63830, AT3G26700, AT1G65710, TBL8, AT5G13548, AT4G22380, PAL1, EMB1586, ATG18G, MTO3, AT1G65830,
AT1G72820, AT2G05580, FKD1, AT4G11310, AT3G61560, AT1G64610, DGR2, AT5G66650, AT2G30680, MRLK, TCP20, AT3G28260, ADT1, AT5G65300, AT5G66240, ATR2, UMAMIT20, ABI1, AT1G33200, FLA8, HFR1, NDL2, AT3G55760, SERPIN1, AT5G11460,
AT2G43795, AT1G76360, AT5G44410, TLP4, AT3G60410, AT3G60060, LPP3, ABCG19, HS1, AT5G35760, AT2G25800, AT2G36560, AT3G55290, AT4G15770, AT1G78070, AT4G29310, PIN6, APL, AT2G40990, ARIA, MMZ3, AT1G62330, AT5G61330, HAP2, GATA5,
AT1G34480, AT3G25700, AT5G15581, PLL1, AT3G28005, EXPA4, AT3G23245, MGT4, ZWI, AT3G18360, AT1G16705, AT3G61750, AT1G61080, AT4G33370, HSFA3, AT4G25845, AT3G02740, SADHU10-1, AT5G18500, AT2G21550, AT2G28510, AT4G31875, AT2G24230, AT3G53950, PIA1,
AT4G31880, AT1G04684, PRP2, AT1G63340, OFP4, AT3G05570, AT3G55680, MYB86, CYP71B22, AT1G68030, EMB93, RGF4, AT5G15740, FH6, COR47, AT5G50040, NUDX1, AGL99, sks3, PTB1, CDEF1, AT5G62890, AT3G61950, AT1G19060, AT3G53600,
PLPB, CYP98A9, AT2G22802, RPS11-BETA, AT1G44414, AT2G24830, AT5G65740, AT3G21950, AGP18, AT3G24200, BCA5, AT1G16520, AT1G09730, PP2-B11, MDAR1, GTE7, ZYP1b, ZFP8, COB, ATG18C, AT1G10090, AT3G57480, AT1G33290, ARAD1, AT5G46820,
AT5G13470, ACR7, AT1G77855, scpl35, AT3G07310, AT5G60460, FTRA1, PGIP1, AT4G14970, CYP708A2, AT5G51920, BPM4, AT3G07340, AT1G21530, AT1G47320, AT4G08555, AT3G26590, AT4G14615, SEC8, AT5G52880, sks15, AT1G29530, AT5G62960, AT3G10290, OCT5,
PUB18, AT1G33265, AT5G48020, AT2G35590, AT5G29613, AT5G01230, AT2G10253, AT5G53500, GATA16, AT3G55550, PGPS2, AT1G49280, AT4G22090, DPA4, AT5G58390, AT5G01170, GH9C3, CLE45, AT2G23400, HRS1, AT1G68180, RSH4, AT1G30590, RABB1a, AT1G73240,
AT4G27510, YKT61, AT1G34545, HIPP25, AT3G60920, AT3G59580, TGA3, GAUT14, AT5G44565, AT1G20530, CCD8, RLP34, AT1G59740, GAUT4, H2AXA, PPT2, AT5G16890, AT4G33970, TAG1, AT2G21300, AT4G14330, RAD23B, AT3G06170, AT4G02090, BGLU29,
RAD51D, CYCD1;1, AGL95, AT2G44210, AT2G17880, AT5G21020, AT5G43450, AT3G10810, MYB3R-5, ABCG12, AT2G42320, AT4G19390, MEE25, GDPD2, AT3G18930, AT1G26200, EMB2271, MYB45, AT3G15570, WAG2, AT5G59690, SAPX, SLK1, bHLH093, KIN11,
AT2G33410, AT3G52800, AIM1, AT2G26730, AT3G19500, AT2G33620, AT3G25210, CUC1, UGT72E2, AT4G34265, AT4G36090, AT2G34020, AT2G27630, AT1G49490, BBX13, BGLU18, AT3G15530, AT4G20210, ABI3, EDM2, AT3G57750, MAN1, ILA, AT3G62810, AT2G18193,
AT3G17580, AT2G21830, AT4G24820, AT2G40910, AT1G07280, AT1G77730, NAGS1, AT5G10700, AT1G26590, LBD29, WRKY15, AT5G65860, AT5G67460, AT3G59660, PIN3, AT5G27370, ESE2, AT1G05785, ERD4, AT4G00670, AT3G57010, AT1G49475, TRX5, CSI1, AT3G62560,
AT1G35790, AT2G19850, AT3G49440, emb1129, AT2G36470, PMT6, AT1G27210, AT1G60380, UMAMIT44, AT4G10390, AT1G01540, AT5G43190, ABCB16, VPS2.1, AT5G55010, PRA1.B6, AT3G44955, AT4G28650, AT1G61930, AT3G42148, AT5G13200, AT5G48790, AT5G45730, MORF6, GH9B5,
TTR1, LSP1, SQE3, TPR3, AT3G56900, AT1G35465, AT1G61760, MYB3R-3, LAC8, AT4G38552, AT2G11005, AT3G58630, AT1G26270, AT1G20500, SRP3, NOI, AT5G06270, AT4G22810, AT5G05320, AT2G24615, AT2G21990, AT4G30240, AT5G67430, AT5G43530, AT4G08867,
DAW1, AT2G44370, AT5G59210, AT4G19270, UPL6, AT1G76880, PELPK2, BBX21, SWI3B, AT1G18290, AT3G55920, ACO2, SHN3, AT1G08040, LOX5, AT5G25320, AT3G02290, AT4G18650, AT2G44060, PRP4, AT4G20310, CRK31, UMAMIT29, AT5G38790, AT3G28223,
PTAC5, AT5G18850, MYB80, PIRL1, AT1G67820, AT3G06240, AT1G64650, AT2G14245, MHX, ROL5, AT3G13410, AT1G71430, SIB1, AT3G51370, AT5G49370, AT3G18230, ATCHR12, AT5G25100, ELIP1, AT3G23450, AT2G15880, AGL42, YUC1, HMT-1, BBX16,
NFU1, DFB, AT3G18282, AT4G17440, AT5G25280, AREB3, AT1G64530, AT5G17150, GLT1, SRF7, CGR3, AT5G17720, AT1G75370, KAI2, AT3G15480, AT1G26762, AT1G54500, AT4G22290, LRX2, CYP94B1, HB16, PERK13, AGD8, AT2G40530, TBL19,
NAK, AT2G17064, AT4G29630, GIP1, AT4G16105, MC7, AT4G24780, AT1G77330, NATA1, HGPT, SYP21, FIO1, NDA1, NUDX25, AT2G26455, AT5G14130, AT4G25225, NIMIN-2, STP12, MKK9, AT2G16367, CYP735A2, AT1G52510, AT2G26340, LTP,
TIP2;2, AT1G71695, PARVUS, PLC5, AT3G42180, CYP72C1, ANL2, AT5G55610, AT3G49970, AT2G05765, AT3G09915, MORF1, AT3G61200, COR314-TM2, AT1G14990, BGAL3, AT3G01520, AT1G76630, BGLU28, AT5G43520, AT1G10140, AT3G21945, AT5G28170, AT1G02890, SUVR2,
NYE1, MIR779, HDG1, ELC, CYP71A19, STR16, AT3G05155, AT5G19840, AT2G24170, AT1G09157, AT5G22090, CHX9, RLP26, BEE1, AT5G23850, MYB43, AT5G55670, AT2G25530, sks12, AT2G34060, AT3G63095, AGL19, AT4G10130, HAM1, AT2G42520,
AT1G19710, AT1G28580, ATS3, AT1G62863, AT3G45770, IPT6, AT5G41620, AT3G12900, AT2G26240, HSL1, NPC5, AT3G26130, PRA1.B4, AT2G44360, BCB, AT5G55550, CLE12, AT5G19500, GR1, AT5G04235, CYP71A16, PBS3, AT5G12323, AT1G49050, BIP2,
UCC3, AT5G48500, AT3G29515, RCA, AT1G49980, AT2G41410, ARR11, AT1G16022, AT2G43140, AT1G32650, AT1G78040, AT1G70420, HAI3, AT4G39760, TLP5, CESA5, AT5G57310, AT1G43624, AT1G27700, SWEET13, MYB31, AT3G01430, AAE5, POLGAMMA2, AT4G12240,
ckl4, PERK12, AT4G00225, AT2G23450, GSL05, AT3G07010, AT2G20495, WAVH1, AT4G38932, NF-YB2, AT5G45275, GRF12, AT1G35700, FIM1, APRL4, SRF6, AT3G19690, AT4G32780, AT4G31060, AT3G14067, QUA1, CLE43, AT3G61721, AT1G53610, AT4G19610,
BBX17, AT3G20720, AT5G28280, MLP423, MSH6, AT3G49230, AT3G19520, NSP1, AT3G04010, MIR159c, BT1, PHB4, AT3G33575, AT1G49640, AT5G19095, AT5G26740, AT5G43680, AT5G62720, SCPL11, iqd2, GDU6, AT3G50270, GAUT9, NRS/ER, AT2G39805,
GH9A1, FLA10, AT2G46550, AT1G55820, AT1G72580, AT1G80930, AT5G09976, AT5G27810, TET3, UBP6, AT2G27790, AT1G71950, AT4G16490, ARPC1B, CLC-F, AT1G14940, AT2G47844, TED4, AT3G19970, MYB87, AT5G05795, AT2G29654, AT2G35570, RCE1, ALB1,
AIRP1, CPSF30, AT1G27150, SUC2, CSY1, PFK2, AT1G61780, AT1G47770, AGD13, BLH4, AT4G22640, CESA6, NFU4, AT3G10430, AT2G29300, PRA8, AT1G50880, ERD3, LAC3, GYRA, AT1G52100, IDL2, CLE27, TBL25, AT2G36200,
RIC7, AT1G58037, AT1G06640, AT3G49925, AT5G14495, emb2742, AT3G16010, BXL2, AT5G06670, AT5G50010, AT4G29240, AT1G21010, AT1G80380, AT3G28830, AT1G55964, AT2G20835, AT4G00300, AT4G31570, AT3G59290, UPB1, SAP7, CYP76C4, BT3, UGT75B1, RACK1C_AT,
AT2G24945, UGT85A5, AT2G39240, MES7, ATAB2, AT3G28160, M10, AT5G01110, AT1G64180, PIN5, AT1G72500, UGT78D1, HOT5, WRKY27, GPP1, AT3G19020, PAO5, AT1G17360, RIC2, YAO, AT4G24805, AT3G44820, HSP17.6II, FBW2, AT4G29000,
PPH, ARO1, AT2G38920, AT1G52910, AT1G55365, AT4G33060, AT2G42040, AT4G13615, AT3G26470, AT4G16550, AT5G66810, AT1G68250, GH9C2, AT5G04670, AT1G74410, AT3G44950, PAB4, MAP70-1, APE2, AT5G01880, NAC028, AT4G02325, RPL, MYB46, AT3G03280,
NF-YA10, AT4G31760, AT2G39795, ACOS5, AT4G09560, AT5G51570, AT5G11230, AT2G02750, AT5G65530, ENODL15, AT1G77260, ZIP4, AT4G16040, AT3G07940, AT5G61390, SKU5, CYN, AT4G18680, MIR390a, AT3G02270, KNAT3, MYBR1, TLP2, AT1G26290, NRT2.5,
CCR3, AT1G67590, DLAH, MP, AT5G15140, AT4G11040, SAHH2, PAL3, KT1, AT1G73750, AT1G68585, AT5G08450, AT2G01580, AT4G35820, AT1G67800, AT4G21580, PLA-I{gamma}1, AT5G16960, AT1G23270, LGO, AT4G10190, AT1G58590, AT5G03060, RAD23A, AT5G43150,
AT1G51030, AT4G23915, SIG2, AT5G10340, AT3G53820, AT2G36571, BGLU10, AT1G69550, SLOMO, NP2, GlcNAc1pUT1, AT3G25630, AT5G15060, NUDX26, AVA-P2, AT3G14172, AT5G07710, AT3G15110, PER64, NAC061, ERF-1, AT3G03070, CYP76C6, AT1G43666, MYB100,
LYM1, AT1G68905, FBA8, PMR6, AT4G17990, AT4G36970, BGLU25, NSI, MGT10, SIP1, AT2G03250, OMTF3, SDR2, BRD4, AT5G65470, AT3G51930, AT4G03340, AT3G24840, AT5G19257, AT4G14500, TKI1, AT4G22770, AT2G45780, AT1G23220, PPC3,
AT3G24760, AT3G13500, MUR1, AT5G12940, AT1G55690, XTH31, AT5G13810, AT3G12470, UMAMIT16-psi, AT2G18630, AT4G34588, AT3G50210, AT3G28590, CCR1, AT1G29270, PAPS3, AT5G41850, AT5G42570, AT5G04310, AT3G50682, AT1G72110, AT4G33660, AGT2, AT5G01732, AT1G25530,
AT4G29020, LSH2, AT2G40600, YUC4, AGP31, BOP1, AT3G17640, AT1G13820, AT1G48660, AT4G23490, AT5G42825, BUBR1, AT5G38310, NAC067, AT5G33175, AT5G63690, AT3G06035, ALPHA DOX2, RHA3A, ABCG11, EMB2756, AT5G22310, ACS10, AT4G25930, TBL2,
CYP86A2, AT5G56560, CAC1, PUB22, AT5G55180, AT3G02242, AT5G11900, AT3G60897, GAUT13, KDR, QUL2, AT5G24200, AT2G13300, AT1G75800, AT4G35510, AT1G78480, TPPB, CDKC2, VIM5, AT1G05870, AT1G02405, AT3G02930, AT3G51230, NAC032, EMB1444,
AT2G06025, Tic20-II, AT3G06470, GATA14, AT5G19172, PLP3a, MYB32, AT2G35155, BSK2, NTT, NAC089, LECRKA4.2, AT2G19650, AT5G44400, TBL5, AT5G66815, TCP8, AT5G04160, EXLA2, AT2G41770, AT2G20950, PREP2, EMB2770, IDD12, GGR,
AT5G16380, AT1G13608, NRAMP3, FRK1, MYB61, DCL4, AT4G10750, AT2G23755, AT2G41473, AMY3, ATMDAR2, AT3G33530, AT2G44340, CLE14, AT3G04900, ABCA2, AT2G14070, AT3G20360, AT3G43442, ERD10, AT1G10865, BZO2H1, MAGO, CAC2, PPOX,
AT1G75460, AT2G28790, AT3G18145, PUB45, AT1G06980, MYC2, bZIP7, AT1G17910, HB-8, AT1G15670, BGLU6, AT4G12735, GSR 1, AT4G08610, AT4G16190, AT5G14580, AT4G14740, AT2G22820, PMZ, AT4G00467, LARP1c, FBH3, AT1G14450, GulLO6, AT1G58170,
CRK7, NUDT11, UTr7, ABI2, GRP2, AT5G58750, AT5G18130, AT1G78310, AT4G24060, BUB3.1, AT4G28930, AT1G28570, DEAR3, FLA16, AT1G17680, AT5G17570, AT5G37250, AT1G28135, AT5G65170, AT4G28080, MYB29, CYP86A1, AT1G05310, UGT85A4, MCM6,
SGT, CID9, BR6OX2, ETP2, AT2G45710, PES2, AGL38, AT3G56740, SUN2, AT4G14090, AT5G08320, AGL8, SIP3, KCO2, ASP2, RBL6, AT1G67340, AT5G15660, TPP2, AT4G03460, AT5G10040, PUM20, AT5G59080, CSLD2, AT1G14670,
AT1G48325, EOL1, CYP77B1, AT1G55440, AT3G13950, AT2G18560, FY, SUT2, AT2G27310, PA2, AT1G58120, FRA3, APT3, AT4G36925, AT1G58643, ERF15, MGL, LCR68, AT3G02065, AT3G10120, ARPC1A, AT4G22592, AT1G14180, PME3, ILP1,
AT3G15810, AT4G30097, NRPD7, AT1G02070, BSK9, AT2G37140, AT3G62620, AT1G58007, SBT3.3, AT3G60318, AT3G52955, BNQ2, GRP23, AT5G50130, RHD1, LSH3, AT2G28690, PUT2, XSP1, AT2G19780, AT1G57550, TTG2, AT5G59945, EB1B, AT4G35240,
AT3G61540, AT1G72460, AT1G69080, AT1G14580, XLG2, AT1G72160, TIC, AT4G14300, TBL41, AT3G33058, AT3G18235, AT2G32580, AT3G22970, AT1G52460, AT5G56240, FLA1, AT2G36030, AT5G63180, XTH8, AT1G11380, AT1G02330, CRK42, AT2G04080, MIR408, AT3G12050,
IQD31, AT2G37200, CDC48C, AT5G10110, BME3, AT2G28270, AT1G08270, AT3G13175, ABCB9, AT5G44060, AT4G16830, BCA4, JAZ4, AT5G18310, AT1G72700, AT1G63420, AT1G28447, AT3G04040, AT3G61260, TAF12, SCO3, AT1G77250, AT1G77680, AT2G35840, NAKR2,
ETP1, MIR168b, AT5G39730, P58IPK, AT5G11225, STY1, AT4G34975, AT5G40460, AT5G04600, sks11, PLP8, AT1G06760, DIM1A, AT1G58122, AtATG18a, AT2G13960, AT5G51890, AT1G21470, BEL10, AT5G22875, AT4G05586, AT1G48090, AT1G07840, AT1G15590, AT3G56770,
AT1G62240, RAP2.6, FEI1, SAUR9, AT4G24110, AT3G56590, UGT85A7, AT5G16700, AT3G10330, AT5G14011, AT5G41140, AT3G58795, AT2G41730, USP, ACBP3, AVP1, MES10, AT5G23360, AT1G06000, ARA4, AT3G44710, AT5G15010, AT1G35200, ROC3, AT1G76580,
AT4G24600, QWRF2, JAZ12, AT5G37540, OTLD1, AT2G25130, PHS1, NHL12, GOS12, CCP2, AT2G23840, LRX1, AT1G26940, AT4G16770, AT5G58375, UGT89B1, AT1G09740, GRP7, XTH32, AT1G16680, IRE1A, PI4K GAMMA 1, AT3G44430, AT1G75090, AT3G53065,
WOX12, AT5G48750, AT5G49320, GolS1, PIL6, AT4G02425, SYP32, AT1G19380, AT5G49180, AT5G06560, AT2G05435, ADK1, CXE12, AT2G31990, AT5G07030, AT1G29470, TBL24, AT1G22230, DELTA-TIP, AT2G05260, AT1G47565, AT5G20970, AT4G29276, AT1G19110, BAM5,
CTL2, PGL34, AT1G50603, EXPA10, AT3G09140, AT3G44140, AT1G01453, NRT1.8, AT4G36610, FUS3, AN, AT3G61320, AT5G08200, AT5G63380, UGD3, AT3G61020, AACT1, ABCA7, AT2G14846, MYB0, CYP709B2, AT5G55507, AT5G27930, NRT1.1, AT2G16750,
pPLAIIIbeta, NIH, AT2G32350, AT5G67610, AT2G32380, AT1G68390, HAM2, AT4G11440, Phox1, AT4G02040, GLX2-5, AT3G24927, CEG, AT3G57640, ADS2, HCF107, DXPS1, ARI8, AT1G77340, AT5G40690, MURE, SCL3, AT2G04190, GT18, LARP6a,
AT1G07030, AT1G74640, AT1G25570, DGL1, ATSAC1B, BG3, AT1G21590, AT1G74940, AtCDC48B, AT1G33330, AT3G22560, AT3G48185, AT5G07315, AT4G15765, AT1G29140, AT3G19035, AT3G15350, BBD1, AT2G34290, AT5G19025, AT1G20795, AT3G05170, PDC2, AT1G56670, SBP3,
WCRKC1, AT1G14910, ACA10, FBA5, BKI1, AT3G24190, AT1G17620, AT3G30737, AT1G65385, PAP22, AT2G45040, AT5G53750, AT2G25910, AT5G20950, AT3G60966, OPR1, Sadhu4-2, AT5G12930, LSH6, WIH1, AT3G48860, UBP27, AT5G37550, ZPR3, AT5G53080,
Fh5, AT1G19960, CYP86C1, PBS1, AT1G21300, ATHXK4, GH3.1, RHA3B, WRKY8, AT3G04854, AT3G20850, SCAB1, ERG28, AT3G09830, AT3G05510, AT1G67950, AT2G47960, MIR172b, NAC044, TAF11b, AT2G43480, LSH4, ABIL1, GDU1, PLA2-BETA,
HTA12, AT4G38040, AT1G10747, ARF16, NRAMP2, AT1G71828, AT4G31890, AT4G12050, PP2C5, AT2G15440, AT3G57780, AT1G67280, AT2G35830, AT1G33610, ATK1, AT1G76620, APC6, AT1G61610, AT1G15130, AT1G63720, ROPGEF1, AT1G47900, IQD22, AT5G42720, NAC042,
WIN1, AT5G37790, AT4G02420, MIRO2, AT5G48560, UKL2, ATMS1, AT5G14790, ABO5, AT3G14820, AT2G43580, AT3G04270, AT4G18900, AT3G09310, LPAT2, MIR156c, WRKY18, AT5G40150, RFC2, ATRER1C1, EMB1789, AILP1, NET1A, AT2G47970, SOL1,
AT4G10940, FMO GS-OX4, PUR5, STP6, EXPA12, AT3G52030, IKU2, AT4G31441, CYP706A1, AT5G19570, AT5G41470, AT3G48950, IDL5, AT2G26695, AT1G62500, AT4G35070, PBC2, PH1, AT1G54520, AT4G03010, AT5G18260, AT2G40200, UGT78D2, AT3G09550, RRP41,
AT1G27420, ARGAH2, AT1G02370, UBP25, SPD1, AT2G27935, LBD42, AT5G54240, AT5G38240, AT1G53760, AT3G23160, ROPGEF11, AT1G31850, MTM1, AT1G24600, AT1G58040, URO, AT1G20770, AP4.3A, AT3G52480, AT5G07140, AT1G02870, AT5G37270, CNGC15, DOF6,
AT3G01820, LHCA2, FAD2, PYL7, AT1G55040, PIP5K6, AT5G49110, AT4G17453, OFP1, AT1G45140, AT3G08810, CCP1, AT5G52055, PME38, EMB3119, AT5G59760, AT4G24170, sks5, ORP1D, CAT2, CNGC18, AT3G23360, AT5G58150, AT3G17675, HVA22A,
AT2G42900, AT4G01200, AT3G25600, AT2G27500, AT1G34040, AT5G27095, AT4G09890, AT4G36032, WVD2, AT5G12270, AT1G09920, AT3G50685, SCPL7, AT1G60505, AT3G30460, AT3G56270, AT5G44040, AT5G51590, AT5G58480, SUVR4, NAC046, AT1G52210, AT4G06550, AT2G13180, AT5G61660,
AT2G19980, AT2G18070, AT5G09711, AT3G04590, AT4G13590, AT3G26930, ABCD2, AT5G25210, AAP3, AT1G18486, SRS7, AT1G04985, JAZ1, AT2G23880, AT4G06534, ArRABA1h, AT2G32520, RLP33, B73, HSP70, GALS1, LEA18, AT3G62590, AGD6, AT3G59710,
AT5G59020, AT1G67365, AT5G09760, AT2G15325, ICL, AT2G24650, GolS3, FRO1, SPL8, UGT72B3, AT5G62560, WRKY57, AT3G29070, PSBP-1, PSAT1, AT1G78860, AT1G10820, CYSD2, AT5G55893, ARF6, PIRL8, AT3G52605, Hop1, GATA6, ASPG1,
PPDK, EDA12, PYL2, AT4G05070, AT2G47610, MEF18, AT2G01680, AT3G01400, AT4G16060, GATL2, PAO1, LTP5, AT5G33382, AT5G66840, AT5G28442, AT2G47370, TAF13, AT2G19825, AT1G50630, scpl48, AT1G07728, AT1G72880, AT1G67920, AT4G30830, BSK7,
XYL1, AT5G56590, AT3G14890, AT5G32450, AT2G21180, AT2G40116, AT1G66360, AT2G16790, AT1G21140, CPK15, AT5G17780, PLC1, AT4G23030, AT5G58000, AT1G64500, AT1G31220, AT4G40050, GSTU6, AT5G67340, AT2G37980, AT1G67760, HKT1, AT2G36320, STP4, RAD51B,
AT2G21130, AT3G61720, AT5G16350, UPL2, LOX4, AT5G16740, AT3G60610, CUL4, RAP2.7, AUG2, AT5G13830, AT3G57470, AT2G25830, AT3G60320, MIR170, AT1G61260, TIFY7, FPF1, RLP32, AT1G11590, IPT1, AT3G49900, AT2G04150, AT5G61890, EDA30,
PGSIP3, AT4G03480, ADF5, MES3, ALDH2B7, AT1G25320, AT3G48240, AT1G13310, NAC058, AT4G02120, COG0212, AT1G52087, ELI3-2, STO, AT1G78780, NIC3, ABCB1, AT5G42050, AT1G49032, AT4G36840, AT5G45670, AT3G14560, AT3G07200, AT3G04050, AT4G17975,
ALDH5F1, AT1G35290, AT1G25510, TRM9, IBH1, SYP111, AMY1, CRD1, AT5G22930, MYB26, AT1G80230, AT2G03370, AT5G57710, AT3G22415, AT1G73480, AT5G41180, IAA9, AT5G08230, AT5G10830, AT2G40270, emb2458, AT1G17345, AT3G05220, UGT78D3, AT4G10650,
SWEET12, AT1G11730, ZIP8, DGS1, ARI4, CSLD6, AT1G19500, AT4G27240, BHLH32, AT5G38340, EMB1895, CDR1, OEP16-1, AT1G27090, FSD1, TIM44-2, AT5G19730, AT1G53440, TRFL2, RAB18, GPAT3, CPK5, AT1G51870, AT1G06330, AT1G12440,
AT5G58400, AT5G59130, AT5G15820, AT1G79740, AT2G38070, AT4G11845, AT1G07650, SNC1, RPT2, FRS9, AT4G09580, ARCK1, CLC-E, AT1G80290, AT4G17718, FLA15, NDP1, ACBP4, DIS2, AT5G46260, AT2G46940, AT1G01471, AT1G11220, AT1G75050, ELO3,
AT1G19530, AT2G41231, AT1G06148, PDIL1-3, AT2G36090, AT1G26370, AT5G64230, GATA7, AT3G22410, AT5G49530, CYSB, CDKD1;3, AT1G61660, AT1G15165, CB5-C, AT5G59250, AT3G10510, AT1G08390, AT1G28680, AT5G06440, CYP91A2, AT1G61860, LBD9, AT5G07980, AT2G05980,
GLR1.1, MYB112, CYP81F4, AT1G71850, KEA4, AT5G10900, AT5G20160, CYP71B31, AT2G29660, BPM1, AT3G43180, AT3G50900, AT5G15750, PIL1, AT2G20724, AT3G12970, ABCA8, RCI3, POM1, FBH2, AT5G36160, AT1G02270, AT3G19910, LTI78, HCD1,
AT2G46735, HVA22H, AT5G54400, LTI30, SFR2, AT5G46200, AT5G38600, AT4G29440, AT2G02835, AT5G27990, AT1G03730, AT5G16280, AT4G11410, RUP1, AT1G33510, COR15A, AT2G32710, AT4G21740, AT2G47830, GATA2, BLI, AT2G22890, AT3G46385, AT5G38393, AT1G13970,
mSFC1, AT3G17550, AT1G54200, AT4G13100, AT1G14650, AT1G76140, AT1G29290, RAD4, AT1G26880, RABB1C, CYP81F2, AT4G19970, AT5G47550, AT1G04150, AT5G52540, CRF10, SAG21, C/VIF2, AT2G23672, HPR, AT2G22520, AT3G03776, AT2G22900, AT5G48900, AT3G14830,
AT1G05380, TRFL5, SPS2F, BTI3, EMB175, AT3G09980, AT1G06470, AT3G07320, AT3G16680, LOG6, AT3G53140, AT4G03816, PI-4KBETA2, AT3G47200, AT1G16510, AT2G15318, AT2G31005, AT1G13780, AT5G35160, LARP1a, AT2G36632, AUX1, AT5G58005, AT1G45248, RHC2A,
AT4G34415, AT1G06149, AT2G14840, CP1, HAI2, AT3G07870, AT4G21437, PUB19, AT1G50780, BGLU16, BGLU17, AT3G33055, AT4G24160, RD22, AT1G76728, AT4G29400, AT2G41800, OXS2, AMK2, NTRC, GRXS13, AT5G44286, AT5G53330, AT3G06778, CYCP1;1,
AT1G60150, AT2G13660, AT3G21755, LAC16, AT2G01023, MIR166a, AT5G09210, AT5G56070, AT4G24920, AT2G24560, PHOT2, MYB13, UBQ1, AT3G06160, AT3G61690, AT1G04930, HCF136, AT1G59535, AT1G78060, AT1G10640, EMB2219, SKIP2, AT1G49560, NTMC2T5.2, EXPA9,
XT2, DRH1, AT1G19400, CAK4, AT1G36105, LACS9, AT1G01570, AT-HF, AT4G02100, CYP86A8, SHN2, AT3G47540, RTE1, MIR166g, AT5G43420, RAS1, AT3G47670, GGT2, AT1G01305, NAC027, HAT22, AT5G66310, LFR, AT5G01420, AT1G33900,
AT1G77830, AT5G05050, AT4G17260, AT1G42710, KIN2, HB-2, AT5G66420, AT2G38152, cPT4, AT2G27240, AMSH1, GALS2, AT3G16510, AT1G31310, AT2G40130, AT5G05090, AT5G45000, PEX11C, GRP4, AT1G26850, AT1G35220, AT5G56140, AT5G22390, AT4G34280, OBE1,
AT1G19650, CHR11, MAPKKK20, AT1G18990, PIP1;4, BTF3, AT3G22490, NRT1.5, AGF2, AT3G02750, TLP-3, AT1G31080, AT3G19990, AT1G31550, XBAT33, UMAMIT30, AT1G60783, AT5G03140, DTX35, AT4G38810, AT3G44035, AT5G35870, AT5G13655, SUC5, AT1G75670,
RWA2, AT2G18570, AAE15, AT1G71410, AT3G15710, CYP72A7, AT5G16030, GBF6, NFC5, OPT1, AT3G13910, TRM5, AT5G61050, MAKR1, PRA1.B1, MYB67, TPPF, AT5G57123, SIM, GLP9, RFC3, AT4G09340, AT4G15700, AT5G46890, SFC,
SIEL, AT4G39040, AT2G21080, AT1G30870, NAP57, AT1G09483, AT5G63087, AT5G28295, AT4G26940, BGLU8, EXO70H7, AT2G23120, AT5G41870, PS1, AT4G38260, GH9B1, AT4G10330, AT2G42270, TEM1, AT4G08330, AT5G41450, MAP65-8, AT3G06125, AT5G02890, AT1G28630
